Disease: adenoid hypertrophy
Species: Rattus norvegicus
Database: Rat Genome Database disease ontology annotations
Description: An upper respiratory tract disease characterized by the unusual growth of the adenoid tonsil; has symptom snoring, has symptom hyponasality, has symptom otitis media with effusion, has symptom mouth breathing.
Identifier: DOID:0060311
Synonyms: adenoidal hypertrophy; enlarged adenoids
Parent terms: is a upper respiratory tract disease
Evidence codes: IEP expression pattern

Genes annotated directly (6):
- Il4 (interleukin 4): treatment, IEP PMID:38572767
- Il13 (interleukin 13): treatment, IEP PMID:38572767
- Tnf (tumor necrosis factor): treatment, IEP PMID:38572767
- Il17a (interleukin 17A): treatment, IEP PMID:38572767
- Rnase3 (ribonuclease A family member 3): treatment, IEP PMID:38572767
- Tgfb1 (transforming growth factor, beta 1): treatment, IEP PMID:38572767
